# synovial sarcoma cell

Organism: Homo sapiens
Source: Harmonizome dataset TISSUES Curated Tissue Protein Expression Evidence Scores
Set type: tissue
Association: protein-tissue associations by integrating evidence from manual literature curation
Measurement: association by literature curation

A cell of a malignant neoplasm arising in the synovial membrane of the joints and also in synovial cells of tendons and bursae. (BRENDA Tissue and Enzyme Source Ontology, BTO_0001824)

Genes (7):
- SSX1 (SSX family member 1)
- RBM14 (RNA binding motif protein 14)
- SSX2 (SSX family member 2)
- ALKBH1 (alkB homolog 1, histone H2A dioxygenase)
- RBM4 (RNA binding motif protein 4)
- SS18 (SS18 subunit of BAF chromatin remodeling complex)
- SSX2B (SSX family member 2B)
